Oligodendrocytes, Embryonic fibroblasts
Mus musculus, singleCellBase

Subtypes: Oligodendrocyte precursors
Papers: Optimal-Transport Analysis of Single-Cell Gene Expression Identifies Developmental Trajectories in Reprogramming
Tissue: Embryonic fibroblasts

Markers, PMID 30712874 (35):
- 1110015O18Rik (RIKEN cDNA 1110015O18 gene)
- Arhgef39 (Rho guanine nucleotide exchange factor 39)
- Dcn (decorin)
- I
- Pdgfra (platelet derived growth factor receptor, alpha polypeptide)
- Bgn (biglycan)
- Pbk (PDZ binding kinase)
- Tmem255b (transmembrane protein 255B)
- Ednrb (endothelin receptor type B)
- Olig1 (oligodendrocyte transcription factor 1)
- Rlbp1 (retinaldehyde binding protein 1)
- Fabp7 (fatty acid binding protein 7, brain)
- Pnlip (pancreatic lipase)
- Cspg4 (chondroitin sulfate proteoglycan 4)
- Lmcd1 (LIM and cysteine-rich domains 1)
- Col1a2 (collagen, type I, alpha 2)
- Spc25 (SPC25, NDC80 kinetochore complex component, homolog (S. cerevisiae))
- Inmt (indolethylamine N-methyltransferase)
- Calcrl (calcitonin receptor-like)
- Serping1 (serine (or cysteine) peptidase inhibitor, clade G, member 1)
- Emid1 (EMI domain containing 1)
- Cmbl (carboxymethylenebutenolidase homolog)
- Slc6a13 (solute carrier family 6 (neurotransmitter transporter, GABA), member 13)
- Postn (periostin, osteoblast specific factor)
- Lum (lumican)
- Cacng4 (calcium channel, voltage-dependent, gamma subunit 4)
- Scrg1 (scrapie responsive gene 1)
- Ccnb1 (cyclin B1)
- Pcolce (procollagen C-endopeptidase enhancer protein)
- Prc1 (protein regulator of cytokinesis 1)
- Spp1 (secreted phosphoprotein 1)
- Apod (apolipoprotein D)
- Vtn (vitronectin)
- Tmem45a (transmembrane protein 45a)
- Fam180a (family with sequence similarity 180, member A)
